# endoplasmic reticulum signal sequence receptor activity

Organism: Nakaseomyces glabratus CBS 138
Source: Gene Ontology annotations
Aspect: molecular function
Evidence codes: IEA electronic annotation

Binding to an endoplasmic reticulum signal peptide, a short stretch of amino acids found in a protein that acts as a signal to localize the protein to the endoplasmic reticulum.

Genes annotated directly (2):
- CAGL0H00869g: enables, IEA
- CAGL0L07150g: enables, IEA

Identifier: GO:0030942
Synonyms: ER signal peptide binding
Parent terms: is a signal sequence receptor activity
